Organism: Caenorhabditis elegans
Source: WormBase anatomy annotations

Genes expressed here (5):
- elt-6 (Transcription factor elt-6): WBPaper00004833
- egl-18 (Putative transcription factor egl-18): WBPaper00004833
- nhr-2 (Nuclear hormone receptor family member nhr-2): WBPaper00040986 | uncertain, WBPaper00002779
- hcp-3 (Histone H3-like centromeric protein hcp-3): uncertain, WBPaper00005281
- ten-1 (EGF-like domain-containing protein;Teneurin-1;Tox-GHH domain-containing protein): WBPaper00025239

Genes expressed here: WBPaper00040986 (7):
F21D5.9, eef-1A.1, myrf-2, egl-27, attf-4, ceh-41, cep-1

Structure: ABprpappap
embryonic cell
Identifier: WBbt:0006561
Parent terms: is a embryonic cell
